# paranodal junction maintenance

Organism: Homo sapiens
Source: Gene Ontology annotations
Aspect: biological process
Evidence codes: IEA electronic annotation

The maintenance of a paranodal junction, a highly specialized cell-cell junction found in vertebrates, which forms between a neuron and a glial cell, and has structural similarity to Drosophila septate junctions. A paranodal junction flanks the node of Ranvier in myelinated nerve, electrically isolates the myelinated from unmyelinated nerve segments, and physically separates the voltage-gated sodium channels at the node from the cluster of potassium channels underneath the myelin sheath.

Genes annotated directly (2):
- CNTNAP1 (contactin associated protein 1): involved in, IEA
- WHRN (whirlin): involved in, IEA

Identifier: GO:1990227
Synonyms: axoglial septate junction maintenance; paranodal axoglial junction maintenance; paranodal septate maintenance
Parent terms: is a cell-cell junction maintenance
